UACC62
Homo sapiens, Enrichr library NCI-60 Cancer Cell Lines

Set type: genes highly expressed in a cancer cell line relative to other lines
Resource: http://biogps.org/downloads/

Genes (232):
LY96, LAMA4, EIF4EBP1, RNF31, XYLT1, LOC644450, BFSP1, ROR1, PEX12, PIGH, LRPAP1, TENM1, PLEKHA4, AP3D1, SNRPB2, ZMAT3, DNAH9, SNX1, ZCCHC24, SNAP23, CREBL2, CC2D1A, PGAP1, PLBD1, GAS7,
SAMD4A, BAALC, ITIH5, TNS2, MIA, EPHA3, CBLB, RNASE1, GIT2, S100B, AK2, IGF2R, INTS9, CSGALNACT1, REV3L, MOSPD2, SERPINA3, SASH1, SPRY4, PLXNB3, CEP350, JAM3, TTLL4, S100A1, GREB1,
SNAI1, GPM6B, RIN3, TDRD7, STAT3, NFKBIE, GPR19, SLC26A2, RAB3GAP2, CERT1, DLC1, POLR2F, SLC1A4, SNX10, CYP27A1, AP5Z1, DGKI, BAX, SPTBN1, PRKCD, PTPA, PDE3B, SPATA20, GNG12, FYN,
SGCD, YJU2, PCDHB11, CREB5, LSAMP, NBL1, WWTR1, LOC388796, ARHGEF2, KCTD15, TOM1L2, TMEM87A, ASB4, DZIP3, IFT27, FABP7, ZC3H7A, KIN, DSTYK, RAB7A, QTRT1, SEC61A1, RARG, ARSA, FRMD4A,
IQCK, SLC11A2, OPN3, ALX1, GALT, EIF2B2, CUBN, PCDHGC3, SCRG1, FMO4, ARNT2, ALG6, TCN1, ATP10B, MKRN1, DNAJC16, RAPGEF4, COPA, ROBO1, MYO5A, PMP2, ATP8B2, COPB2, RNF7, FKBP9,
ETV4, SPATA6, GAPDHS, SRPRB, MAGEA4, CLMN, SLC23A2, MYH10, GJB1, WARS1, PCDHB6, ST6GAL1, CST1, ETV5, ADGRG1, CT55, MMACHC, EXTL1, STK10, TPP1, PITPNA, CNPY2, TRIM9, GATA4, FMOD,
EEF1AKMT3, HERC2, ASTN2, NAPA, FKBP10, ICAM1, SWAP70, PGM1, TEX41, ABCA8, FCGR2A, EMC1, NPAS1, GCAT, BIN3, C1QTNF3, ETFB, FKBP14, RXYLT1, CLCN5, SRPX, ITGA9, GPR37, BECN1, FAHD2A,
CST3, TRAF3IP2, PIR, RXRG, RO60, RNF125, ATG101, MGP, PLP1, ITGB3, TOR1AIP1, AZGP1, TAF7, EHBP1, METTL22, AKAP6, USE1, MAX, IL13RA2, ANKS1A, P2RX7, PTPRZ1, BMP1, PCDHGA3, TDRD1,
LONP2, MTUS1, ANK3, ZNF106, MRPS18A, GDF11, CNP, FARP2, GHR, CEP170B, TRIB2, PMP22, DOCK10, PTPN1, SGSH, FOXJ3, PNPLA4, ST8SIA1, CST2, SERPINE2, GNS, CGREF1, ALOX15B, KAT2B, IL1RAP,
ST3GAL4, TRIP6, SLC6A15, SCARB1, TMED10, PSME3, IFI16
